Drugs and their targets in the Therapeutic Target Database (DSigDB)
Organism: Homo sapiens

CHEMBL103474: inhibitor of DHFR, PDF
BROMO-WR99210: inhibitor of DHFR, PDF
GNF-PF-607: inhibitor of DHFR, PDF
CHEMBL151958: inhibitor of DHFR, PDF
6-(3-methylphenyl)pteridine-2,4,7-triamine: inhibitor of DHFR, PDF
Iclaprim: drug s of DHFR, PDF
Epiroprim: inhibitor of DHFR, PDF
CHEMBL105523: inhibitor of DHFR, PDF
Dihydrofolic acid: inhibitor of DHFR, PDF
TQ4: inhibitor of DHFR, PDF
Pralatrexate: inhibitor of DHFR, PDF; drug s of DHFR, PDF
methotrexate: inhibitor of DHFR, PDF
EDATREXATE: inhibitor of DHFR, PDF
trimethoprim: inhibitor of DHFR, PDF; drug s of DHFR, PDF
Tylophorinidine: inhibitor of DHFR, PDF
Piritrexim: inhibitor of DHFR, PDF
5-(4-methoxyphenoxy)quinazoline-2,4-diamine: inhibitor of DHFR, PDF
CHEMBL341703: inhibitor of DHFR, PDF
CHEMBL115474: inhibitor of DHFR, PDF
CHEMBL104829: inhibitor of DHFR, PDF
proguanil: inhibitor of DHFR, PDF; drug s of DHFR, PDF
CHEMBL106070: inhibitor of DHFR, PDF
CHEMBL1092690: inhibitor of DHFR, PDF
FFO: inhibitor of DHFR, PDF
CHEMBL102518: inhibitor of DHFR, PDF
CHEMBL164845: inhibitor of DHFR, PDF
SRI-9662: inhibitor of DHFR, PDF
aminopterin: inhibitor of DHFR, PDF; drug s of DHFR, PDF
CHEMBL431257: inhibitor of DHFR, PDF
CHEMBL312688: inhibitor of DHFR, PDF
CHEMBL141548: inhibitor of DHFR, PDF
brodimoprim-4,6-dicarboxylate: inhibitor of DHFR, PDF
CHEMBL80746: inhibitor of DHFR, PDF
trimetrexate: inhibitor of DHFR, PDF; drug s of DHFR, PDF
18181-93-6: inhibitor of DHFR, PDF
CHEMBL421594: inhibitor of DHFR, PDF
CHEMBL105759: inhibitor of DHFR, PDF
CHEMBL317618: inhibitor of DHFR, PDF
Oseltamivir acid: inhibitor of DHFR, PDF
CHEMBL1093491: inhibitor of DHFR, PDF
